Organism: Homo sapiens
Source: Enrichr library Rummagene kinases
Set type: gene sets mined from supplementary tables of open-access papers
Resource: https://rummagene.com/

Genes (14):
PRSS54 PRM2 PIWIL1 PTPN20 ROPN1 PRSS55 PRSS50 PIWIL2 RGS22 RNF17 PRM1 RBM46 PLAC1 ROPN1B

Set: PMC7553508-KONI A 1824642 SM6601.docx-0-PBK PBK
Study: PMC7553508
